GAGE4 (Homo sapiens): relations recorded in curated interaction databases

GAGE4 interacts with GMCL1 (IntAct) [PMID 25416956, 32296183]; MEOX2 (IntAct) [PMID 25416956].